MCM4 (Homo sapiens): relations recorded in MSigDB transcription factor motif sets

MCM4 has its expression controlled by E2F1; E2F4; NRF1; RB1; TFDP1; TFDP2.